Organism: Macaca mulatta
Source: Gene Ontology annotations
Aspect: biological process
Evidence codes: IEA electronic annotation

Genes annotated directly: involved in, IEA (5):
- APOA1 (apolipoprotein A1)
- APOA2 (apolipoprotein A2)
- APOB (apolipoprotein B)
- APOE (apolipoprotein E)
- TREM2 (triggering receptor expressed on myeloid cells 2)

Further genes annotated to more specific terms (24):
ABCG1, ABCG4, ADAM17, ADTRP, AKT1, CD36, CD81, CD9, CDH13, FCER1G, LDLR, LOC699486, LPL, MIA3, MYD88, RXRA, SCARB1, SOCS5, SREBF2, SYK, TGFB1, TICAM1, TLR4, TLR6

GO term: cellular response to lipoprotein particle stimulus
Any process that results in a change in state or activity of a cell (in terms of movement, secretion, enzyme production, gene expression, etc.) as a result of a lipoprotein particle stimulus.
Identifier: GO:0071402
Parent terms: is a cellular response to stimulus
Child terms with annotated genes: lipoprotein particle mediated signaling (4); cellular response to high density lipoprotein particle stimulus (4); cellular response to low-density lipoprotein particle stimulus (21)
